Organism: Homo sapiens
Source: MSigDB 2026.2.Hs, GO biological process

Members (26):
PIK3C3, KLRC3, SLAMF6, AP1G1, CD160, KLRC1, RAET1E, LAMP1, CD226, HLA-C, KLRC2, IL12A, KLRC4, PVR, RASGRP1, KLRK1, IL21, IL12B, KLRC4-KLRK1, HLA-E, CADM1, CRTAM, HLA-F, KLRD1, NCR3,
NECTIN2

Gene set: GOBP_POSITIVE_REGULATION_OF_NATURAL_KILLER_CELL_MEDIATED_CYTOTOXICITY
positive regulation of natural killer cell mediated cytotoxicity
Exact source: GO:0045954
